Organism: Rattus norvegicus
Source: Gene Ontology annotations
Aspect: molecular function
Evidence codes: IEA electronic annotation; ISO sequence orthology

Genes annotated directly (4):
- Suv39h1: enables, IEA; ISO
- Setdb1: enables, IEA; ISO
- Ehmt1: enables, ISO
- Suv39h2: enables, IEA; ISO

Genes annotated directly: enables, IEA (4):
- ENSRNOG00000063631
- LOC120093070 (PHD finger protein 11-like)
- LOC120093163 (PHD finger protein 11-like)
- Setdb2

GO term: histone H3K9me2 methyltransferase activity
Catalysis of the reaction: N6,N6-dimethyl-L-lysyl9-[histone H3] + S-adenosyl-L-methionine = H+ + N6,N6,N6-trimethyl-L-lysyl9-[histone H3] + S-adenosyl-L-homocysteine. This reaction is the addition of a single methyl group to the dimethylated lysine residue at position 9 of histone H3, producing histone H3K9me3.
Identifier: GO:0140947
Synonyms: histone dimethyl-lysine(H3K9) N-methyltransferase activity (H3-K9 specific); histone H3K9me2 methylase activity
Parent terms: is a histone H3K9 methyltransferase activity
